Organism: Homo sapiens
Source: Harmonizome dataset TISSUES Text-mining Tissue Protein Expression Evidence Scores
Set type: tissue
Association: protein-tissue associations from automated text-mining of biomedical literature
Measurement: association by text-mining

Genes (928):
MMP1, COL1A2, FN1, TGFB1, PEPD, COL1A1, ELN, AR, TIMP1, FBN1, MMP2, COL3A1, CCN2, MMP3, DCN, FGF2, KLF4, SMAD3, COL7A1, IL1A, IL1B, MMP14, GBA1, GLB1, FGF7,
IDUA, HAS2, ARSA, LMNA, IGF1, TP53, TNF, JUN, SOX2, SMAD2, HEXA, GNPAT, ARSH, CAT, MMP9, TIMP2, GALC, PC, FGF1, ASAH1, LDLR, INS, SOD2, HAS3, IVL,
GAA, GALNS, SGSH, NPC1, PSAP, NANOG, HAS1, PDGFB, MMP13, NDUFA1, BGN, ESF1, SFN, NAGLU, AKT1, PLOD3, APOB, XPC, PLOD2, FBLN5, IL6, XPA, COL5A2, PLOD1, COL6A2,
COL5A1, GAN, FLG, VCAN, SMAD7, LPA, IGFBP3, ALPL, LOX, HPRT1, CRABP2, INSR, COL4A5, THBS2, ALPG, ALPP, EMD, SRSF1, COL6A3, CCL2, PEX12, HSD17B4, APOE, ACTB, TECPR2,
MAPK8, CD44, MANBA, PEX13, H2AX, SMPD1, ACTG1, HMGCR, PDHA1, SEBOX, NPC2, ACADVL, TGFBR2, ALG2, VCL, ICAM1, KNG1, HYAL1, HYAL2, SPARC, FBN2, HMOX1, G6PD, HADHA, SCCPDH,
FOS, TNXB, TNXA, IDS, P3H1, SPR, PCNA, PLG, SMAD4, TNC, GPX1, NF1, CRTAP, COQ2, ETS1, PTER, ABCD1, GPX5, ACADS, PTGS2, HMGCL, STS, OCRL, SERPINH1, VDR,
ATM, GPX4, HSPA4, MCOLN1, CXCL8, CASP3, ALB, CDKN2A, CPT2, ENGASE, TGFB2, GUSB, GARRE1, MMP8, ALDH3A2, APOA1, SPAM1, VEGFA, M6PR, TOP1, KRT1, GCDH, KRT10, GALT, NDUFA8,
ZMPSTE24, CDKN1A, BMP1, MVK, CCN1, NID1, PHYH, TGFB3, ITGA2, HRAS, MAPK14, ABCC6, IL4, IGF1R, SERPINF1, QDPR, FMOD, SLC25A17, ARSB, CAV1, DLD, PEX1, SOX9, MAN2B1, IGFBP4,
PTH, GSS, B4GALT7, MAPK3, TF, FBXO33, NR3C1, IGFL2, PLAU, CTSB, HIBCH, MC1R, COL6A1, TGFBR1, RBP2, GJA1, EFEMP2, APRT, IGFBP5, CCL11, CCN4, KLHL20, EXOC6B, PPIB, ZNRD2,
ANXA5, NDUFAF2, POMK, ABCA1, CCL13, SRY, APOA2, IFNA1, DDB1, FTL, ADA, SRC, SMPD2, NGF, QNG1, FTH1, CCL26, BMP2, DES, THBS1, C1R, ASB10, LMNB1, HEXD, GORAB,
DUSP7, IFNB1, AUH, DECR1, BSG, TRIM14, CARMIL2, BGLAP, CSF2, TAFAZZIN, CS, LCAT, VCAM1, MAOA, GDF6, SETBP1, ERCC2, ABCD2, TCN2, PTS, SERPINE1, JUNB, ASS1, THY1, THBS4,
CTSD, SPP1, MME, SLC7A14, LRFN5, CTSA, TTI1, ITGB1, GLA, ARRDC4, GBX1, CFAP53, ANPEP, RNF111, PINK1, TYR, RCAN2, GADD45A, ACAN, ETFDH, PTHLH, RAC3, PRPF39, SMN2, IGF2,
TBX1, EDN1, CD34, RAC1, PSORS1C1, GLYATL2, KRT14, MMADHC, LAX1, HGF, PPARG, GAPDH, FKBP14, TERT, ERCC3, SC5D, SEC23A, NDUFA11, ACAA1, ITGA5, HEXB, IDO1, BAX, ACAT1, ELOVL1,
PCCB, MMP12, PEX6, GM2A, TFRC, PDP2, CCR3, LAMP1, TGM1, NSDHL, MTR, ELANE, TRIM16, IGFBP1, SDC2, ERCC5, ITGA11, POLH, MMACHC, LGALS1, TTC19, PTBP3, PTOV1, ITGA6, H3-7,
FECH, IL13, H3-3A, H3-3B, CBS, P4HA3, NFKBIA, ACP3, DDR2, ALDH18A1, DKK1, CCN3, DAPK1, EGFR, ADORA2A, TNS3, TFPI2, MET, IGFBP2, DNAH8, ELOVL7, MYOD1, GBE1, SLC2A1, CTSK,
HLCS, STAT3, NLRC5, HADH, BEST1, LMNB2, COL2A1, PDSS2, KRT9, HBA1, GHR, CTSS, FBLL1, COL5A3, MXRA5, HIF1A, SMN1, TSKU, NFE2L2, HBA2, NCOA2, SUN1, PDHB, XYLT1, OPLAH,
C1S, UGDH, BMP4, COL12A1, ATP5PB, NPTX2, TFG, PDHX, WNT10B, SLC17A5, FMR1, NDUFA2, EGR1, MYT1L, SERPINE2, SP1, WNT3A, PMVK, MTOR, MVD, CYC1, PNP, DHCR7, FLII, BCKDHA,
FANCA, LAMP2, CCL27, NFIB, NEU1, CXCL1, ACO2, DPP4, ACOX3, NFIA, NES, DDB2, AQP3, AGO2, CCL7, FAH, ALPI, IRS1, CCN6, ODC1, RUNX2, MMAA, IKBKG, CCL8, DNM2,
SLC25A22, NPL, ETHE1, PPP2R3B, COX6B2, BTD, ACYP1, NAGA, JAK2, ACYP2, HNRNPH3, ALMS1, ADK, LPL, GPD1, COL4A6, PDGFRB, CALM3, MESP1, CALM2, CALM1, CCL24, CCL5, PXN, FANCD2,
GCH1, TRIO, LUM, MITF, CSGALNACT2, CDH11, MFAP5, PYCR1, TGFBI, SIRT1, FGF17, MDM2, AATF, PF4, MARCHF2, ADAMTS4, F8, C5AR1, ASMTL, ISLR, POMC, ARHGEF1, DGUOK, PSEN1, CCNB1,
CXCL12, PRKCH, ABCA10, C5AR2, HMGA1, KPNA4, NFIX, NUMBL, THRB, OSM, ENPP1, COL13A1, NUMA1, PRELP, BBS12, IFNA2, CTSC, FBLN2, RNF10, TSPO, PCCA, ERCC8, PPIC, UGP2, MMP7,
CCN5, RNASEH2A, ATP7A, HYOU1, FNDC1, RAD50, PLAT, ITGA4, ALOX5, CDK2, ASL, CXCL10, XYLT2, CHIT1, PREPL, KTN1, CCL17, MTHFR, SERPINB6, CCND1, UROS, BBS10, CDK1, GGT2P, MPIG6B,
BMP7, SLC25A6, COG6, HSD17B1P1, LAMC1, EPYC, ATP5PO, SLC7A7, DNAJA3, NDUFB6, FXN, PEX7, DST, ASCL3, UNG, TAC1, MEST, LORICRIN, MATN2, REL, PTEN, RAD18, PNPLA2, IBSP, ABCA9,
MAN2C1, HTT, TRIM31, GAS1, PDGFA, POLR3A, ESD, RAD52, CDC42, CARD6, CD4, CBL, ITGA1, ESR1, FGF13, UQCRB, ARRDC3, TLR3, SHBG, FGFR2, POSTN, NDUFS8, DMWD, ECM2, EIF3C,
SLC25A20, ACADM, IL1R1, PARP1, ADCY2, PGK1, TMEM70, ASPA, F9, KRT24, GALK1, VPS54, STAT5B, HAT1, SELENON, LTF, PTPN21, CPOX, ERCC4, NFIC, CD68, MOGS, ATP6V0A2, CSF2RA, COL4A1,
ACTN4, MGAT4C, OAT, HRH1, SURF1, PLTP, MEF2C, TP53BP1, OXCT2, RXFP1, SERPINA1, PIPOX, PPOX, ADAMTS17, RAD51, ZNF74, CXCL11, TUBB4B, VWF, HJURP, COX15, SOX30, CYP27A1, CETP, MMP10,
MAPK9, ATIC, CTSL, ACVR1, GNPTAB, NT5E, BMS1, IRAK4, WRN, PCSK9, CDH2, NOX4, CREB1, DNMT1, TPM1, IGFBP6, SDC4, MMUT, FKBP10, PDXK, DMD, ACKR1, PLIN1, LIG1, PROM1,
LDLRAP1, P4HB, SRD5A2, SLC25A4, CSN1S1, RAB33A, CD40, IL1RN, FADS2, ASF1A, MYH9, CCT7, AGA, NSMCE2, PSMC6, SCARB1, TUBB1, SERPINA7, CDH1, STAT6, ABCA6, PSG5, LRPAP1, IL10, HARS1,
PHF19, ETFA, MSRB3, CD48, WNT5A, TXN, TEAD2, IL2, KRT8, MBTPS1, MCM7, CYB5R3, HLA-C, TGM2, MFAP2, NQO1, MAP2K3, IFNA6, ADAMTS10, HSPD1, ANXA6, CASP9, HDAC9, GDF5, NDUFS7,
ESR2, RRM2B, TIMP3, CD109, MCRS1, RAD23A, MMP21, PDCD6IP, AKAP8, CALY, RPL5, RUVBL2, IFIT2, GPC4, ZNF222, MCRIP2, IRF3, HOXB6, HSF4, DEFB105B, PLK1, MMP26, TCF12, RFC5, ZEB1,
CDC25C, CHEK1, RFC3, MFN1, RFC4, NLRP2, RIPK2, ACACA, EPB41L4A, LIG3, EREG, PSD, PLK2, HOXA5, RFC1, BIRC5, CDK7, DNM1L, HOXB7, CDC25B, ANGPT2, DKK3, SRSF2, AURKB, PRP4K,
AKAP13, TLK1, HBEGF, CDK9, CEBPD, LILRP1, STK4, MAP4K5, PRKD3, PLK4, MFN2, ANGPT1, RFC2, CENPV, ITGB4, HSPA5, SUGP1, HSPA9, LIG4, MARK2, PHB1, HDAC3, TTK, PTGDS, JAG2,
XRCC1, DYRK1A, FAM20C, PSG9, GYPC, CREBBP, BLTP1, PTGIS, DDX19B, CFAP410, CDC25A, SFRP1, ACAT2, TBXAS1, UBE2K, TKT, ABCD3, SMARCA4, PI3, RPL29, PTGIR, CASP7, PPP1R12A, KDM6A, EPS8,
UPK2, TMBIM4, CD46, COMT, EDNRA, IGHV3-30, CHEK2, PDIA3, FASN, KRT5, IFNG, CDK12, NCAPD3, TRIM2, LRIG1, COL19A1, PLCL1, MYO5C, SSR1, CDC23, PKP2, AFF2, CCR10, ZNF395, CYP2R1,
ASGR2, CARD17P, HYAL4, JMJD1C, ASGR1, MED4, ANKRD6, UBE2D3, PSMA5, FOXN1, FZD6, P4HA1, LGALS7B, FYRD1, P4HA2, PDSS1, CXCR3, NR1I2, KPNA3, IL17A, CNN3, PSMA3, PPARD, IL9R, SEMA6B,
IL31, COL15A1, NAT8, TWIST2, SMC5, FGR, ARID3A, MKI67, DPPA4, U2AF1, PCOLCE, ECM1, NGEF, IFITM5, RPL10, IL11, EEF1B2, FES, TNFSF10, MCAM, SKIL, CHUK, RASIP1, KRAS, RHD,
OSMR, CAMP, FURIN, CEBPG, HEMGN, ID1, ELK4, MGP, HIRA, PSEN2, TSLP, PDE6C, CREB3L2, CENPA, JAM3, DPPA2, INPP5B, LAMB2, HHAT, MC5R, CHSY3, CXCL2, RELA, ATF6, YBX1,
PCDH8, AXIN2, DCT

Gene list: skin fibroblast
